Disease: mucolipidosis II alpha/beta
Species: Xenopus laevis
Database: Alliance of Genome Resources disease annotations
Description: A mucolipidosis that is characterized by short stature, skeletal abnormalities, cardiomegaly, and developmental delay, caused by a defect in proper lysosomal enzyme phosphorylation and localization, which results in accumulation of lysosomal substrates, and that has material basis in homozygous or compound heterozygous mutation in the GNPTAB gene.
Identifier: DOID:0080070
Synonyms: ICD; I-cell disease; I-cell diseases; inclusion-cell disease; mcolipidosis II alpha/beta; ML II
Parent terms: is a mucolipidosis; is a glycoproteinosis; is a Multiple Abnormalities
Evidence codes: IEA electronic annotation

Associated genes (2):
- gnptab.S (N-acetylglucosamine-1-phosphate transferase subunits alpha and beta S homeolog): implicated via orthology, IEA based on GNPTAB (Hsa)
- gnptab.L (N-acetylglucosamine-1-phosphate transferase subunits alpha and beta L homeolog): implicated via orthology, IEA based on GNPTAB (Hsa)
